Increased Aggression MP:0005655
Mus musculus, Enrichr library MGI Mammalian Phenotype Level 4 2024

Set type: genes associated with a phenotype
Resource: http://www.informatics.jax.org/

Genes (27):
- Ptchd1 (patched domain containing 1)
- Lcorl (ligand dependent nuclear receptor corepressor-like)
- Ino80 (INO80 complex subunit)
- Sox14 (SRY (sex determining region Y)-box 14)
- Tspyl1 (testis-specific protein, Y-encoded-like 1)
- Sesn1 (sestrin 1)
- Tph2 (tryptophan hydroxylase 2)
- Slc36a2 (solute carrier family 36 (proton/amino acid symporter), member 2)
- Dcaf12 (DDB1 and CUL4 associated factor 12)
- Thsd4 (thrombospondin, type I, domain containing 4)
- Cacna2d3 (calcium channel, voltage-dependent, alpha2/delta subunit 3)
- Clu (clusterin)
- Recql4 (RecQ protein-like 4)
- Foxo1 (forkhead box O1)
- Cacng8 (calcium channel, voltage-dependent, gamma subunit 8)
- Vapb (vesicle-associated membrane protein, associated protein B and C)
- Frmd6 (FERM domain containing 6)
- Insig1 (insulin induced gene 1)
- Rtl3 (retrotransposon Gag like 3)
- Rap1gap2 (RAP1 GTPase activating protein 2)
- Igf2bp1 (insulin-like growth factor 2 mRNA binding protein 1)
- Zswim6 (zinc finger SWIM-type containing 6)
- Nr2e1 (nuclear receptor subfamily 2, group E, member 1)
- Trappc9 (trafficking protein particle complex 9)
- Fnbp1 (formin binding protein 1)
- Arhgef11 (Rho guanine nucleotide exchange factor 11)
- Tspyl4 (TSPY-like 4)
